microRNA set: tRNA processing
Species: Homo sapiens
Database: miEAA, miRPathDB GO Biological process mature

microRNAs (1):
hsa-let-7b-5p
